Organism: Danio rerio
Source: Alliance of Genome Resources disease annotations
Further genes annotated only to more specific terms: 960
Evidence codes: IEA electronic annotation

Associated genes (10):
- hbl2 (hexose-binding lectin 2): implicated via orthology, IEA based on MBL2 (Hsa)
- fgf2 (fibroblast growth factor 2): implicated via orthology, IEA based on FGF2 (Hsa)
- foxp3b (forkhead box P3b): marker via orthology, IEA based on Foxp3 (Rno)
- mbl2 (mannose binding lectin 2): implicated via orthology, IEA based on MBL2 (Hsa)
- serpind1 (serpin peptidase inhibitor, clade D (heparin cofactor), member 1): implicated via orthology, IEA based on SERPIND1 (Hsa)
- ercc5 (ERCC excision repair 5, endonuclease): implicated via orthology, IEA based on ERCC5 (Hsa)
- hbl4 (hexose-binding lectin 4): implicated via orthology, IEA based on MBL2 (Hsa)
- hbl1 (hexose-binding lectin 1): implicated via orthology, IEA based on MBL2 (Hsa)
- irak4 (interleukin 1 receptor associated kinase 4): implicated via orthology, IEA based on IRAK4 (Hsa)
- foxp3a (forkhead box P3a): marker via orthology, IEA based on Foxp3 (Rno)

Disease: disease by infectious agent
A disease that is the consequence of the presence of pathogenic microbial agents, including pathogenic viruses, pathogenic bacteria, fungi, protozoa, multicellular parasites, and aberrant proteins known as prions.
Identifier: DOID:0050117
Synonyms: communicable disease; communicable diseases; infection; infections; infectious disease; infectious diseases
Parent terms: is a disease
Child terms with annotated genes: parasitic infectious disease (249); Pelvic Infection (15); Intraabdominal Infections (27); Bacterial Infections and Mycoses (672); viral infectious disease (647)
